regulation of sprouting angiogenesis (GO:1903670)
Homo sapiens, miEAA, GO Annotations indirect mature

microRNAs (282):
hsa-miR-6804-3p, hsa-miR-574-5p, hsa-miR-335-5p, hsa-miR-103a-3p, hsa-miR-3185, hsa-miR-3152-3p, hsa-miR-551b-3p, hsa-miR-4722-5p, hsa-miR-6511a-5p, hsa-miR-642a-5p, hsa-miR-627-5p, hsa-miR-192-5p, hsa-miR-223-5p, hsa-miR-4716-3p, hsa-miR-5580-3p, hsa-miR-454-3p, hsa-miR-6849-3p, hsa-miR-4769-5p, hsa-miR-6893-5p, hsa-miR-3921, hsa-miR-4509, hsa-miR-6716-5p, hsa-miR-924, hsa-miR-8069, hsa-miR-107,
hsa-miR-3689a-3p, hsa-miR-3689c, hsa-miR-4295, hsa-miR-4770, hsa-miR-301a-3p, hsa-miR-450a-1-3p, hsa-miR-1272, hsa-miR-501-5p, hsa-miR-519c-3p, hsa-miR-4654, hsa-miR-4653-5p, hsa-miR-181b-3p, hsa-miR-3909, hsa-miR-877-5p, hsa-miR-130b-3p, hsa-miR-4653-3p, hsa-miR-8055, hsa-miR-4761-3p, hsa-miR-7106-5p, hsa-miR-29a-3p, hsa-miR-6516-5p, hsa-miR-4745-5p, hsa-miR-519b-3p, hsa-miR-19b-3p, hsa-miR-1207-3p,
hsa-miR-6794-5p, hsa-miR-495-5p, hsa-miR-3200-5p, hsa-miR-4309, hsa-miR-6514-5p, hsa-miR-7152-3p, hsa-miR-187-5p, hsa-miR-2861, hsa-miR-26a-5p, hsa-miR-298, hsa-miR-30c-1-3p, hsa-miR-7161-5p, hsa-miR-302d-5p, hsa-miR-937-3p, hsa-miR-3926, hsa-miR-3190-5p, hsa-miR-744-3p, hsa-miR-4420, hsa-miR-4646-5p, hsa-miR-6890-3p, hsa-miR-4526, hsa-miR-331-3p, hsa-miR-455-3p, hsa-miR-6719-3p, hsa-miR-4660,
hsa-miR-301b-3p, hsa-miR-4714-3p, hsa-miR-26b-5p, hsa-miR-18b-5p, hsa-miR-4691-3p, hsa-miR-4768-3p, hsa-miR-7855-5p, hsa-miR-1178-3p, hsa-miR-7160-5p, hsa-miR-603, hsa-miR-6807-5p, hsa-miR-6788-5p, hsa-miR-548u, hsa-miR-1273h-5p, hsa-miR-5047, hsa-miR-320b, hsa-miR-138-1-3p, hsa-miR-3682-5p, hsa-miR-122-5p, hsa-miR-4762-5p, hsa-miR-30c-2-3p, hsa-miR-219a-1-3p, hsa-miR-21-5p, hsa-miR-625-5p, hsa-miR-183-5p,
hsa-miR-7-2-3p, hsa-miR-4418, hsa-miR-6847-3p, hsa-miR-520f-5p, hsa-miR-4481, hsa-miR-1251-3p, hsa-miR-515-5p, hsa-miR-129-5p, hsa-miR-4455, hsa-miR-196a-5p, hsa-miR-3691-3p, hsa-miR-1297, hsa-miR-1298-3p, hsa-miR-5089-5p, hsa-miR-495-3p, hsa-miR-186-5p, hsa-miR-30a-3p, hsa-miR-3972, hsa-miR-5589-3p, hsa-miR-4446-5p, hsa-miR-221-3p, hsa-miR-3934-3p, hsa-miR-6808-5p, hsa-miR-484, hsa-miR-147a,
hsa-miR-4682, hsa-miR-3065-3p, hsa-miR-4735-3p, hsa-miR-4465, hsa-miR-3133, hsa-miR-204-3p, hsa-miR-18a-5p, hsa-miR-4314, hsa-miR-4298, hsa-miR-215-5p, hsa-miR-130a-3p, hsa-miR-1301-3p, hsa-miR-4511, hsa-miR-3660, hsa-miR-3122, hsa-miR-149-3p, hsa-miR-141-5p, hsa-miR-5196-5p, hsa-miR-6730-3p, hsa-miR-8082, hsa-miR-423-5p, hsa-miR-556-5p, hsa-miR-5688, hsa-miR-2113, hsa-miR-4710,
hsa-miR-1302, hsa-miR-485-5p, hsa-miR-98-5p, hsa-miR-6854-5p, hsa-miR-149-5p, hsa-miR-296-3p, hsa-miR-4755-5p, hsa-miR-4433a-3p, hsa-let-7d-5p, hsa-miR-7977, hsa-miR-198, hsa-miR-3666, hsa-miR-143-3p, hsa-miR-4696, hsa-miR-6799-5p, hsa-miR-4747-5p, hsa-miR-3155a, hsa-miR-3670, hsa-miR-30b-3p, hsa-miR-3614-3p, hsa-miR-1184, hsa-miR-665, hsa-miR-383-5p, hsa-miR-4534, hsa-miR-4487,
hsa-miR-548v, hsa-miR-891b, hsa-miR-942-5p, hsa-miR-4744, hsa-miR-619-5p, hsa-miR-6818-5p, hsa-miR-549a-3p, hsa-miR-3913-5p, hsa-miR-8085, hsa-miR-32-3p, hsa-miR-1322, hsa-miR-548s, hsa-miR-519d-5p, hsa-miR-3194-5p, hsa-miR-6867-5p, hsa-miR-6165, hsa-miR-653-3p, hsa-miR-6131, hsa-miR-6780a-5p, hsa-miR-4478, hsa-miR-571, hsa-let-7e-5p, hsa-miR-509-3-5p, hsa-miR-8485, hsa-miR-4673,
hsa-miR-887-5p, hsa-miR-320a-3p, hsa-miR-4715-3p, hsa-miR-6883-5p, hsa-miR-519e-5p, hsa-miR-3689b-3p, hsa-miR-34a-3p, hsa-miR-222-3p, hsa-miR-877-3p, hsa-miR-4725-3p, hsa-let-7a-5p, hsa-miR-509-5p, hsa-miR-302b-5p, hsa-miR-581, hsa-miR-585-5p, hsa-miR-302a-5p, hsa-miR-570-3p, hsa-miR-6728-5p, hsa-miR-6852-3p, hsa-miR-4708-5p, hsa-miR-3155b, hsa-miR-548as-3p, hsa-miR-1202, hsa-miR-3192-5p, hsa-miR-6771-3p,
hsa-let-7b-5p, hsa-miR-504-3p, hsa-miR-2392, hsa-miR-24-3p, hsa-miR-125b-5p, hsa-miR-125a-3p, hsa-miR-7-1-3p, hsa-let-7f-5p, hsa-miR-5587-5p, hsa-miR-558, hsa-miR-499b-5p, hsa-miR-615-3p, hsa-miR-1910-3p, hsa-miR-6785-5p, hsa-miR-6878-5p, hsa-miR-6088, hsa-miR-551a, hsa-miR-185-5p, hsa-miR-4761-5p, hsa-miR-940, hsa-miR-6779-5p, hsa-miR-5695, hsa-miR-3929, hsa-miR-3612, hsa-miR-6828-5p,
hsa-miR-2276-5p, hsa-miR-1827, hsa-miR-338-5p, hsa-miR-6513-5p, hsa-miR-6892-3p, hsa-miR-6759-3p, hsa-miR-4648, hsa-miR-5006-3p, hsa-miR-19a-3p, hsa-miR-3664-3p, hsa-miR-6884-5p, hsa-miR-6882-5p, hsa-miR-4772-5p, hsa-miR-650, hsa-miR-4728-5p, hsa-miR-4645-5p, hsa-miR-5697, hsa-miR-6780b-5p, hsa-miR-4742-5p, hsa-miR-873-5p, hsa-miR-4683, hsa-miR-6506-5p, hsa-miR-5187-5p, hsa-miR-181b-2-3p, hsa-miR-6731-5p,
hsa-miR-4649-3p, hsa-miR-519a-3p, hsa-miR-511-3p, hsa-miR-3160-3p, hsa-miR-4271, hsa-miR-3198, hsa-miR-617
